# Cer(d18:0/22:0)

Organism: Homo sapiens
Source: Harmonizome dataset HMDB Metabolites of Enzymes
Set type: metabolite
Association: protein-metabolite associations by manual literature curation
Measurement: association by literature curation

Genes (64):
ABCA7, ACER1, ACER2, ASAH1, ASAH2, ASAH2B, B3GALT5, B3GNT5, CD1A, CD1B, CD1C, CD1D, CD1E, CERK, CERS1, CERS5, CERT1, CPTP, ENPP7, GALC, GBA1, GBA2, GBGT1, GLTP, GLTPD2,
GM2A, GPAA1, KLRB1, LBP, NPC2, NSMAF, PIGA, PIGB, PIGC, PIGF, PIGG, PIGH, PIGK, PIGL, PIGM, PIGN, PIGO, PIGP, PIGQ, PIGS, PIGT, PIGU, PIGV, PIGW, PIGX,
PIGY, PIGZ, PLEKHA8, PLEKHA8P1, SGMS1, SGMS2, SGPL1, SMPD1, SMPD2, SMPD3, SMPD4, SPHK1, UGCG, UGT8

Link: http://www.hmdb.ca/metabolites/HMDB11765
